amacrine cell differentiation
Homo sapiens, Harmonizome dataset GO Biological Process Annotations 2025

The process in which a relatively unspecialized cell acquires specialized features of an amacrine cell, an interneuron generated in the inner nuclear layer (INL) of the vertebrate retina. Amacrine cells integrate, modulate, and interpose a temporal domain in the visual message presented to the retinal ganglion cells, with which they synapse in the inner plexiform layer. Amacrine cells lack large axons. (Gene Ontology, GO_0035881)

Link: http://amigo.geneontology.org/amigo/term/GO:0035881
Set type: biological process
Association: gene-biological process associations from curated gene annotations
Measurement: association by literature curation

Genes (5):
FOXN4 NEUROD1 NEUROD4 PTF1A RORB
